DEMECLOCYCLINE HYDROCHLORIDE
Homo sapiens, DSigDB

Evidence: text mining of abstracts

Genes named with it (2):
- AVPR1A (arginine vasopressin receptor 1A): PMID 24766294, 24766294, 24671837, 24356291, 22119069
- IFNAR1 (interferon alpha and beta receptor subunit 1): PMID 20164215, 22103869, 22270390, 23687510, 21180368, 24154696
